GOBP_POSITIVE_REGULATION_OF_CELL_CYCLE_PROCESS
Homo sapiens, MSigDB 2026.2.Hs, GO biological process

positive regulation of cell cycle process

Exact source: GO:0090068

Members (248):
CPSF3, SMC6, CXCR5, AURKA, PHIP, CDC23, PRMT6, MAD2L1BP, TGFA, AKT1, PLCG2, PDGFB, DYNC1H1, RAD51B, TBX2, RAD51C, ANAPC11, NUMA1, PRAP1, CDK4, UBE2E2, SACK1D, KLHL18, CDC14C, SLF2,
INSR, UBXN2B, RRM2, MRGPRX2, RHOA, RRM2B, ROCK2, MBLAC1, CD28, CCND2, RAB11A, TAS1R2, MAD2L1, RHNO1, PLSCR1, FBXO5, DYNLT3, CPAP, NPR2, DRD2, RDX, DYNC1I2, SMC5, CDC14B, ESPL1,
KIF23, STIL, SSTR5, DMRT1, CCNE2, MIR515-1, NDC80, CENPV, PPP1R35, IL1A, PKP4, HNRNPU, MACROH2A1, GLI1, TP63, CDK1, RAD18, CCND1, MIR520A, RAD51AP1, CDC14A, CHMP3, CDC16, PKN2, NUDT16,
INO80, CDC20, OPN1MW, KCNA5, SASS6, TPR, ARF6, CIT, EGF, CDC6, ANKRD17, IL1B, EGFR, CCND3, BRD4, GEN1, SPAG5, IGF2, EZH2, TAS2R13, AURKB, LEF1, DDR2, DBF4B, FEN1,
MIR29A, RGCC, CSPP1, PHOX2B, VPS4B, DDX3X, BTC, DYRK3, SKA3, SIRT2, MIR214, CDC25A, SMC2, XRCC3, BECN1, ADAM17, MIR208A, MIR495, MTBP, RPTOR, SMARCD3, OR1A2, NPM2, E2F8, TNF,
PIM1, CCNE1, BIRC5, TGFB1, INS, SKA1, DYNLRB2, DDRGK1, NANOGP8, PPP1R10, CCNB1, CUL3, NCAPG2, GPSM2, WIZ, ANAPC7, DYNC1LI1, RCC1, PLCB1, PLK4, MEIOSIN, UBE2C, MAD1L1, ANAPC5, CDC7,
KIF20B, PRDM9, NSFL1C, SPAST, EDN3, PLK1, EIF4G1, NPM1, MAP3K20, PKP3, OOEP, FGF10, ATRX, DRD3, C11orf98, DBF4, LRP5, DTL, EPGN, PRKCE, MIR519D, PAGR1, CEP295, SMC4, ANKRD31,
RXFP3, DYNLRB1, CCDC15, BUB1, AIF1, RCC2, STXBP4, CDK10, DYNC1I1, CDCA8, E2F7, PAF1, CDC25C, USP19, ADAMTS1, REDIC1, OPN1LW, NUP62, EREG, DDX11, AURKC, DYNLL2, MAP10, POC1B, OR2A4,
ZNF16, NCAPG, SVIL, NSMCE2, WNK1, EDN1, DLGAP5, DYNLL1, KAT2B, RRM1, PDGFRB, MIR520H, PTENP1-AS, KIF14, IGF1, DYNLT1, CEP120, TFDP1, RAB11FIP3, TERT, LSM10, SLF1, CYP1A1, ECT2, RAD21,
KMT2E, EXOC7, STRA8, GIPC1, MAPK15, CDC25B, SOX15, MIR222, KAT5, CDC73, ATAD5, MIR21, MIR221, INCENP, RB1, CDC42, RACGAP1, STOX1, MIR372, LSM11, NCAPH, TBX20, NUSAP1
